# Thrb (thyroid hormone receptor beta)

Organism: Mus musculus
Source: ChIP-Atlas target genes
Method: ChIP-seq peaks within 1 kb of the transcription start site, averaged over public experiments; at most 1,000 genes are listed

Genes ranked by mean peak score (5):
Rps29 Oasl1 Msh3 Dhfr Asmt
